Organism: Mus musculus
Source: Rat Genome Database disease ontology annotations
Evidence codes: IAGP association of genotype and phenotype; ISO sequence orthology

Genes annotated directly (1):
- Tprn (taperin): IAGP from MouseDO; ISO from CTD; ISO from OMIM; 1 more

Disease: autosomal recessive nonsyndromic deafness 79
An autosomal recessive nonsyndromic deafness that is characterized by prelingual onset with severe to profound, stable hearing loss and has material basis in mutation in the TPRN gene on chromosome 9q34.
Identifier: DOID:0110526
Synonyms: autosomal recessive deafness 79; autosomal recessive nonsyndromic hearing loss 79; DFNB79; TPRN-related condition
Parent terms: is a autosomal recessive nonsyndromic deafness
